Organism: Homo sapiens
Source: miEAA, miRTarBase mature

microRNAs (14):
- hsa-miR-18a-5p
- hsa-miR-513c-3p
- hsa-miR-18b-5p
- hsa-miR-4735-3p
- hsa-miR-3606-3p
- hsa-miR-5700
- hsa-miR-513a-3p
- hsa-miR-892c-5p
- hsa-miR-506-5p
- hsa-miR-93-3p
- hsa-miR-484
- hsa-miR-3176
- hsa-miR-3144-3p
- hsa-miR-3154

microRNA set: UTP14C
